Organism: Sus scrofa
Source: Gene Ontology annotations
Aspect: molecular function
Evidence codes: IBA biological aspect of ancestor

Genes annotated directly (1):
- TUBG2 (tubulin gamma 2): enables, IBA

GO term: microtubule nucleator activity
The action of a molecule that provides a shape mimicking the end of a microtubule to seed the formation of a new microtubule via self-assembly.
Identifier: GO:0140490
Synonyms: microtubule nucleation template activity
Parent terms: is a molecular template activity
